# hyaluronan metabolic process

Organism: Macaca mulatta
Source: Gene Ontology annotations
Aspect: biological process
Evidence codes: IEA electronic annotation; ISS sequence or structural similarity

The chemical reactions and pathways involving hyaluronan, the naturally occurring anionic form of hyaluronic acid. Hyaluronan is a type of non-sulfated glycosaminoglycan composed of the repeating disaccharide unit beta(1,4)-D-glucuronic acid-beta(1,3)-N-acetyl-D-glucosamine.

Genes annotated directly (1):
- HYAL1 (hyaluronidase 1): involved in, IEA; ISS

Genes annotated directly: involved in, IEA (8):
- ITIH5 (inter-alpha-trypsin inhibitor heavy chain 5)
- ITIH2 (inter-alpha-trypsin inhibitor heavy chain 2)
- ITIH1 (inter-alpha-trypsin inhibitor heavy chain 1)
- TNFAIP6 (TNF alpha induced protein 6)
- ITIH3 (inter-alpha-trypsin inhibitor heavy chain 3)
- ITIH4 (inter-alpha-trypsin inhibitor heavy chain 4)
- CEMIP (cell migration inducing hyaluronidase 1)
- ITIH6 (inter-alpha-trypsin inhibitor heavy chain family member 6)

Further genes annotated to more specific terms (20):
- HAS3 (hyaluronan synthase 3)
- CEMIP2 (cell migration inducing hyaluronidase 2)
- STAB2 (stabilin 2)
- A0A1D5RJU6
- HEXB (hexosaminidase subunit beta)
- HAS1 (hyaluronan synthase 1)
- ABCC5 (ATP binding cassette subfamily C member 5)
- TGFB1 (transforming growth factor beta 1)
- GUSBA (glucuronidase, beta, a)
- LYVE1 (lymphatic vessel endothelial hyaluronan receptor 1)
- HEXA (hexosaminidase subunit alpha)
- HMMR (hyaluronan mediated motility receptor)
- HAS2 (hyaluronan synthase 2)
- SPAM1 (sperm adhesion molecule 1)
- CD44 (CD44 molecule)
- HYAL4 (hyaluronidase 4)
- HYAL3 (hyaluronidase 3)
- IL1B (interleukin 1 beta)
- HYAL2 (hyaluronidase 2)
- SLC9A1 (solute carrier family 9 member A1)

Identifier: GO:0030212
Synonyms: hyaluronan metabolism
Parent terms: is a glycosaminoglycan metabolic process
Child terms with annotated genes: hyaluronan biosynthetic process (5); hyaluronan catabolic process (17)
